Compound: purvalanol A
Species: Homo sapiens
Database: Probes & Drugs

Targets (6):
- AKR1C3 (aldo-keto reductase family 1 member C3): biochemical pActivity 5.22
- CDK4 (cyclin dependent kinase 4): inhibitor; biochemical pActivity 6.07
- DYRK1A (dual specificity tyrosine phosphorylation regulated kinase 1A): biochemical pActivity 6.52
- CDK2 (cyclin dependent kinase 2): inhibitor; biochemical pActivity 7.46
- CDK5 (cyclin dependent kinase 5): inhibitor; biochemical pActivity 7.12
- SRC (SRC proto-oncogene, non-receptor tyrosine kinase): biochemical pActivity 6.62
